Organism: Homo sapiens
Source: Harmonizome dataset PFOCR Pathway Figure Associations 2023
Set type: pathway

Genes (18):
- SNAI2 (snail family transcriptional repressor 2)
- NET1 (neuroepithelial cell transforming 1)
- ADAM19 (ADAM metallopeptidase domain 19)
- GATA3 (GATA binding protein 3)
- SMURF1 (SMAD specific E3 ubiquitin protein ligase 1)
- JUNB (JunB proto-oncogene, AP-1 transcription factor subunit)
- ITGB6 (integrin subunit beta 6)
- ELK3 (ETS transcription factor ELK3)
- CDKN1A (cyclin dependent kinase inhibitor 1A)
- SOX4 (SRY-box transcription factor 4)
- RUNX1 (RUNX family transcription factor 1)
- CITED2 (Cbp/p300 interacting transactivator with ED-rich tail 2)
- HES1 (hes family bHLH transcription factor 1)
- AKAP12 (A-kinase anchoring protein 12)
- SKIL (SKI like proto-oncogene)
- DLX2 (distal-less homeobox 2)
- SMAD4 (SMAD family member 4)
- GADD45B (growth arrest and DNA damage inducible beta)

Gene list: PMC1234333__F7
Knockdown of Smad4 affects only a subset of TGF-Beta-regulated target genes and functions (Pathway Figure Optical Character Recognition, )
Study: PMC1234333
Link: https://pfocr.wikipathways.org/figures/PMC1234333__F7.html
